# Bone marrow_CT2_early erythroid

Organism: Homo sapiens
Source: Harmonizome dataset HuBMAP ASCT+B Augmented with RNA-seq Coexpression
Set type: cell type
Association: gene-cell type associations from curated genetic association studies
Measurement: association by various assays and literature curation

Genes (10):
- APOC1 (apolipoprotein C1)
- CD36 (CD36 molecule (CD36 blood group))
- EPCAM (epithelial cell adhesion molecule)
- GATA1 (GATA binding protein 1)
- KCNH2 (potassium voltage-gated channel subfamily H member 2)
- KIT (KIT proto-oncogene, receptor tyrosine kinase)
- KLF1 (KLF transcription factor 1)
- MYC (MYC proto-oncogene, bHLH transcription factor)
- PRSS57 (serine protease 57)
- TFRC (transferrin receptor)
